Organism: Homo sapiens
Source: miEAA, MNDR precursor

microRNAs (418):
hsa-mir-524, hsa-mir-595, hsa-mir-433, hsa-mir-302b, hsa-mir-205, hsa-mir-650, hsa-mir-506, hsa-mir-29a, hsa-mir-1258, hsa-mir-302c, hsa-mir-144, hsa-mir-323a, hsa-mir-98, hsa-mir-361, hsa-mir-19a, hsa-mir-612, hsa-mir-367, hsa-mir-147b, hsa-mir-296, hsa-mir-4306, hsa-mir-517c, hsa-mir-617, hsa-mir-147a, hsa-mir-200a, hsa-mir-487a,
hsa-mir-662, hsa-mir-598, hsa-mir-527, hsa-mir-2355, hsa-mir-30a, hsa-mir-520b, hsa-mir-30d, hsa-mir-659, hsa-mir-365a, hsa-mir-377, hsa-mir-1183, hsa-mir-199b, hsa-mir-619, hsa-mir-1273c, hsa-mir-627, hsa-mir-621, hsa-mir-601, hsa-mir-130a, hsa-mir-190a, hsa-mir-522, hsa-mir-20b, hsa-mir-134, hsa-mir-1275, hsa-mir-663a, hsa-mir-525,
hsa-mir-217, hsa-mir-493, hsa-mir-488, hsa-mir-378g, hsa-mir-765, hsa-mir-302e, hsa-mir-320a, hsa-mir-635, hsa-mir-1224, hsa-mir-1322, hsa-mir-373, hsa-mir-191, hsa-mir-455, hsa-mir-589, hsa-mir-548c, hsa-mir-451a, hsa-mir-551a, hsa-mir-2110, hsa-mir-485, hsa-mir-208a, hsa-mir-372, hsa-mir-711, hsa-mir-935, hsa-mir-92b, hsa-mir-345,
hsa-mir-149, hsa-let-7b, hsa-mir-648, hsa-mir-1202, hsa-mir-195, hsa-mir-590, hsa-mir-1323, hsa-mir-544a, hsa-mir-215, hsa-mir-615, hsa-mir-1915, hsa-mir-34c, hsa-mir-600, hsa-mir-655, hsa-let-7e, hsa-mir-155, hsa-mir-224, hsa-mir-16-2, hsa-mir-487b, hsa-mir-208b, hsa-mir-3196, hsa-mir-299, hsa-mir-647, hsa-mir-335, hsa-mir-365b,
hsa-mir-200b, hsa-mir-186, hsa-mir-561, hsa-mir-641, hsa-mir-130b, hsa-mir-376c, hsa-mir-376b, hsa-mir-1249, hsa-mir-33a, hsa-mir-196b, hsa-mir-330, hsa-mir-526b, hsa-mir-1231, hsa-let-7i, hsa-mir-378b, hsa-mir-122, hsa-mir-449b, hsa-mir-409, hsa-mir-1207, hsa-mir-451b, hsa-mir-520a, hsa-mir-1247, hsa-mir-532, hsa-mir-146a, hsa-mir-320e,
hsa-mir-30e, hsa-mir-10a, hsa-mir-567, hsa-mir-378a, hsa-mir-518e, hsa-mir-214, hsa-mir-326, hsa-mir-500b, hsa-mir-638, hsa-mir-1256, hsa-mir-17, hsa-let-7c, hsa-mir-28, hsa-mir-501, hsa-mir-646, hsa-mir-300, hsa-mir-519d, hsa-mir-20a, hsa-mir-193b, hsa-mir-22, hsa-mir-323b, hsa-mir-602, hsa-mir-187, hsa-mir-1271, hsa-mir-1303,
hsa-mir-181c, hsa-mir-519e, hsa-mir-658, hsa-mir-188, hsa-mir-185, hsa-mir-519b, hsa-mir-505, hsa-mir-1296, hsa-mir-517a, hsa-mir-1909, hsa-mir-3151, hsa-mir-640, hsa-mir-181d, hsa-mir-378c, hsa-mir-378h, hsa-mir-571, hsa-mir-520d, hsa-mir-495, hsa-mir-216a, hsa-mir-27a, hsa-mir-374a, hsa-mir-448, hsa-mir-10b, hsa-mir-922, hsa-mir-449c,
hsa-mir-26b, hsa-mir-492, hsa-mir-671, hsa-mir-423, hsa-mir-151b, hsa-mir-503, hsa-mir-1827, hsa-mir-885, hsa-mir-599, hsa-mir-142, hsa-mir-32, hsa-mir-1227, hsa-mir-557, hsa-mir-190b, hsa-mir-298, hsa-mir-136, hsa-mir-328, hsa-mir-95, hsa-mir-708, hsa-mir-378e, hsa-mir-616, hsa-mir-1299, hsa-mir-148b, hsa-mir-513b, hsa-mir-500a,
hsa-mir-421, hsa-mir-498, hsa-mir-202, hsa-mir-564, hsa-mir-596, hsa-mir-592, hsa-mir-93, hsa-mir-454, hsa-mir-3186, hsa-mir-184, hsa-mir-569, hsa-mir-520g, hsa-mir-1245a, hsa-mir-661, hsa-mir-148a, hsa-mir-34a, hsa-mir-194-2, hsa-mir-603, hsa-mir-106a, hsa-mir-152, hsa-mir-504, hsa-mir-583, hsa-mir-378f, hsa-mir-520h, hsa-mir-1246,
hsa-mir-652, hsa-mir-331, hsa-mir-198, hsa-mir-660, hsa-mir-25, hsa-mir-381, hsa-mir-302f, hsa-mir-200c, hsa-mir-339, hsa-mir-610, hsa-mir-135b, hsa-mir-766, hsa-mir-630, hsa-mir-183, hsa-mir-325, hsa-mir-657, hsa-mir-591, hsa-mir-139, hsa-mir-1180, hsa-mir-302a, hsa-mir-1236, hsa-mir-382, hsa-mir-429, hsa-mir-141, hsa-mir-221,
hsa-mir-577, hsa-mir-206, hsa-mir-211, hsa-mir-582, hsa-mir-375, hsa-mir-628, hsa-mir-297, hsa-mir-510, hsa-mir-212, hsa-mir-520e, hsa-mir-15a, hsa-mir-518f, hsa-mir-379, hsa-mir-497, hsa-mir-324, hsa-mir-663b, hsa-mir-18a, hsa-mir-146b, hsa-mir-27b, hsa-let-7g, hsa-mir-484, hsa-mir-223, hsa-mir-767, hsa-mir-342, hsa-mir-1245b,
hsa-mir-1287, hsa-mir-450b, hsa-mir-1297, hsa-mir-520c, hsa-mir-23a, hsa-mir-338, hsa-mir-933, hsa-mir-107, hsa-mir-422a, hsa-mir-584, hsa-mir-15b, hsa-mir-216b, hsa-mir-34b, hsa-mir-378i, hsa-let-7d, hsa-mir-942, hsa-mir-572, hsa-mir-424, hsa-mir-518b, hsa-mir-654, hsa-mir-96, hsa-mir-370, hsa-mir-193a, hsa-mir-99b, hsa-mir-106b,
hsa-mir-1229, hsa-mir-1260a, hsa-mir-544b, hsa-mir-33b, hsa-mir-449a, hsa-mir-494, hsa-mir-944, hsa-mir-625, hsa-mir-182, hsa-mir-363, hsa-mir-410, hsa-mir-1234, hsa-mir-622, hsa-mir-575, hsa-mir-362, hsa-mir-384, hsa-mir-760, hsa-mir-744, hsa-mir-2861, hsa-mir-432, hsa-mir-507, hsa-mir-769, hsa-mir-337, hsa-mir-1181, hsa-mir-513c,
hsa-mir-346, hsa-mir-545, hsa-mir-301b, hsa-mir-1266, hsa-mir-491, hsa-mir-431, hsa-mir-519c, hsa-mir-483, hsa-mir-125a, hsa-mir-137, hsa-mir-374b, hsa-mir-636, hsa-mir-511, hsa-mir-873, hsa-mir-411, hsa-mir-632, hsa-mir-539, hsa-mir-1305, hsa-mir-425, hsa-mir-1228, hsa-mir-718, hsa-mir-593, hsa-mir-340, hsa-mir-502, hsa-mir-642a,
hsa-mir-3148, hsa-mir-18b, hsa-mir-1469, hsa-mir-1293, hsa-mir-642b, hsa-mir-542, hsa-mir-127, hsa-mir-452, hsa-mir-508, hsa-mir-371a, hsa-mir-490, hsa-mir-633, hsa-mir-197, hsa-mir-3940, hsa-mir-222, hsa-mir-499a, hsa-mir-383, hsa-mir-1290, hsa-mir-301a, hsa-mir-520f, hsa-mir-16-1, hsa-mir-1286, hsa-mir-151a, hsa-mir-758, hsa-mir-369,
hsa-mir-302d, hsa-mir-552, hsa-mir-611, hsa-mir-210, hsa-mir-489, hsa-mir-675, hsa-mir-192, hsa-mir-21, hsa-mir-499b, hsa-mir-140, hsa-mir-3163, hsa-mir-145, hsa-mir-668, hsa-mir-874, hsa-mir-637, hsa-mir-570, hsa-mir-624, hsa-mir-150, hsa-mir-629, hsa-mir-1471, hsa-mir-614, hsa-mir-605, hsa-mir-1301, hsa-mir-99a, hsa-mir-31,
hsa-mir-518c, hsa-mir-126, hsa-mir-204, hsa-mir-30b, hsa-mir-608, hsa-mir-154, hsa-mir-4257, hsa-mir-523, hsa-mir-194-1, hsa-mir-100, hsa-mir-23b, hsa-mir-938, hsa-mir-143, hsa-mir-574, hsa-mir-29c, hsa-mir-1179, hsa-mir-548b, hsa-mir-132

microRNA set: Liver failure
